Organism: Sus scrofa
Source: Gene Ontology annotations
Aspect: molecular function
Evidence codes: IBA biological aspect of ancestor; IEA electronic annotation

Genes annotated directly (3):
- NMNAT1: enables, IEA; IBA
- NMNAT2: enables, IEA; IBA
- NMNAT3: enables, IEA; IBA

GO term: nicotinamide-nucleotide adenylyltransferase activity
Catalysis of the reaction: beta-nicotinamide D-ribonucleotide + ATP + H+ = diphosphate + NAD+.
Identifier: GO:0000309
Synonyms: ATP:nicotinamide-nucleotide adenylyltransferase activity
Parent terms: is a adenylyltransferase activity
